Organism: Drosophila melanogaster
Source: FlyBase gene groups

Members (60):
Or10a, Or13a, Or19a, Or19b, Or1a, Or22a, Or22b, Or22c, Or23a, Or24a, Or2a, Or30a, Or33a, Or33b, Or33c, Or35a, Or42a, Or42b, Or43a, Or43b, Or45a, Or45b, Or46a, Or47a, Or47b,
Or49a, Or49b, Or56a, Or59a, Or59b, Or59c, Or63a, Or65a, Or65b, Or65c, Or67a, Or67b, Or67c, Or67d, Or69a, Or71a, Or74a, Or7a, Or82a, Or83a, Or83c, Or85a, Or85b, Or85c, Or85d,
Or85e, Or85f, Or88a, Or92a, Or94a, Or94b, Or98a, Or98b, Or9a, Orco

Gene group: Odorant receptors (OR)
Identifier: FBgg0000097
Parent terms: subgroup of Non-selective cation channel subunits (NSCC); subgroup of Chemoreceptors (CHEMOR)
